Set: OUMS23
Species: Homo sapiens
Database: Harmonizome dataset DepMap CRISPR Gene Dependency
Description: cell line derived from large_intestine (Cancer Cell Line Encyclopedia)
Link: https://depmap.org/portal/cell_line/ACH-000296
Set type: cell line
Association: gene-cell line associations by sensitivity of cell line to gene knockdown
Measurement: relative cell proliferation

Genes (918):
ABCG2, RADX, AACS, SERGEF, NKX2-2, HSDL1, SEMA3C, ERC2, MEFV, NKX2-4, AMER1, SLC25A39, CHRNA7, SLC12A2, H4C13, ZNF408, CXCR1, PCDHA10, CEP112, FUT7, SERPINB6, MFSD12, CNDP1, ACBD3, CLIC2,
TSEN15, MKNK1, KALRN, DUSP6, ADGRG2, ECI1, ATF6B, BACH1, CNBD1, SALL4, PDGFRL, ZNF777, GIPC1, SEPTIN3, CCDC80, KDM3B, ABCC5, PNPLA4, KCNIP1, PCDHGA10, TMEM200C, CLSTN1, LEP, GPRC6A, TAS2R1,
SPSB4, AHSP, ZNF106, KRT6C, PCDHB3, ALDH1A2, CLDN23, MCRIP2, GCNT3, EME2, OR5K1, ASPRV1, CHGB, ZNF160, CYP2D6, BCKDHB, SRARP, GJA8, ZNF808, OR6K3, ST6GALNAC3, CAPN6, ZBTB22, ZNF346, BRCC3,
PRXL2A, C1orf174, FEV, OR8G5, PCMT1, GFRA2, NDFIP2, SLC25A37, PCDHGA2, SCAI, PPM1E, MN1, RETREG3, KLF9, KRTAP1-4, GPR107, TREML4, OR14I1, ARHGAP28, H2BW1, SHBG, KLF15, DPRX, PCDHGB3, SPATC1,
GPR156, CTNNBIP1, GSPT2, HSD17B7, MORC3, CCDC9B, EOLA2, FLRT3, FOXRED2, LILRB3, LRRC43, OXNAD1, C4orf46, CRABP2, MAGEE2, RERG, CUTA, HES7, RFX2, CXXC5, BORCS7, EEA1, NOXRED1, NPM2, ZNF202,
ADGRE2, OR1L4, FXR2, ACSM6, NANOS1, DLL3, HSPB6, PEX14, DUOXA1, EXO1, TTC29, NUDT13, SPP1, SNX3, CCN4, MS4A5, ETAA1, GFAP, LPCAT4, ATP6V0A2, TAP2, SERINC1, PPM1J, SPINK5, ABHD16A,
NME9, CNKSR2, BAG3, EAF2, HEMK1, PTRHD1, RPRM, FAM135B, RASD2, ERICH3, ADGRL1, PITX1, SLC39A14, TTLL11, CAV2, ASAH2, SENP1, RUFY3, KLK10, OAS3, HACL2, VRK3, SYCN, ADO, FGF7,
KIAA1328, UBXN4, KCNQ4, STRA8, LANCL3, SEMA6A, CDKL1, UBFD1, ENTPD6, ACTRT3, ODF4, TP53INP2, RBBP9, RAD54L2, SIRT3, ANKEF1, KLHDC7A, TRIM35, USP50, LRRC61, GALK2, LRRIQ4, TMEM38A, UNC13A, OR5M9,
SH3D19, SEMA5A, TGFBR3L, GATD3, CAPN1, CFAP45, KIAA1191, H2AP, ACYP1, KHDRBS1, CHD3, GPR85, SMAD4, ZNF543, TBL1X, B4GALNT3, CNIH1, IVD, NLRP7, CHAMP1, PMFBP1, ING1, TRANK1, TRAPPC3L, MAT1A,
SPATS2L, PLA2G6, KCTD20, LYVE1, ALG10, P2RY12, PCDHB5, TMEM179, PGCKA1, PUM2, ASTE1, MYH11, TAS2R41, SMPD1, TTC39A, BLOC1S3, RMND5B, NR1H4, SH3BGRL3, TMEM91, KCNH3, CYB561D1, FDXACB1, HSPA12B, TRMT13,
LCORL, PCDHGA7, RETSAT, CES5A, VAT1L, PRKCI, COX7A1, CPS1, CGB7, TRIM4, NOVA2, PCDHA2, WFDC10B, TAAR8, PYGL, PARP9, PCDHA1, NMS, IQCF1, CLPP, C2orf80, DISP2, HOOK1, SSH2, SH3BP4,
DHH, NOXO1, BORCS5, ROPN1, CDKN1B, CCKBR, USP24, IRAK1, PNPLA7, COPRS, HOXD11, ARMH3, ARHGAP29, XG, RASSF4, REG1A, PDE6A, DNAAF2, KRTAP5-10, SLCO2B1, IRS4, TXLNA, CIB1, ROS1, TTC12,
QTMAN, UPF3B, TRIP4, CWF19L1, GBP1, TMED7, EIF4EBP2, BCL2L12, C17orf107, TRPC5, PTF1A, SGCE, SCHIP1, SERPINA4, UBE2E1, DEDD2, TMEM218, MAP7D2, KCNT1, ANAPC7, FIMP1, GABPB2, FHIT, PHF24, ARHGAP32,
TMEM158, NTSR2, SIM2, MYL6B, TRIM9, CCNE1, PAGE2, SLC35A5, LGMN, TAPBP, ASF1A, SETD6, RBM15B, CPB2, HDHD3, EGFL8, TMED3, CTDSPL2, ANXA8L1, CHADL, SACK1D, TACR2, CUEDC2, FSCB, LDLR,
JADE3, SNN, NGEF, PLB1, OR2B3, FAM216A, ZFAT, AQP6, OR5M10, OR10AD1, SPG21, ZDHHC12, TSGA10, DUSP3, TICAM1, C15orf40, ZDHHC23, OXLD1, WNT9B, HILPDA, FAM185A, GPLD1, OC90, RELL1, CHCHD5,
ATG4D, RTL3, TIMM21, ATP6V0A1, HEATR9, FAM53B, ST7L, RIDA, BST2, ARL13B, PRSS57, CLDN12, ZDHHC24, ZNF648, LRAT, RUNDC3A, DBT, MYPOP, ERI1, GNPDA1, NSDHL, SPATA25, SERHL2, MAP7D1, ALS2CL,
GIN1, IL21, SMCHD1, E2F5, GJA5, OTOL1, CIP2A, TTLL4, INF2, RBM5, THBS3, RDH10, FA2H, SP8, ADGRG7, VPS50, ERF, RAD51AP2, RAB21, CFAP276, SNX6, COL9A1, TBC1D9B, SEPTIN11, DIABLO,
TMEM80, TBC1D23, GLTPD2, ZNF571, TDRD5, BICD1, MKNK2, LGR5, PPP1R3D, CARTPT, USP54, MTCL1, PBLD, ADGRA2, TUBB1, HOXA1, CEP78, GGCX, ALKBH5, FAT4, MAP3K5, MARCHF8, HAVCR2, CST8, IQCH,
CCNO, PLPPR4, CDON, HSF5, ADH7, WASL, AQP11, SLC4A1, MTX2, ANKRD39, SLC39A2, CAMKMT, RASL10A, METTL2A, OR10T2, UGT2A3, ACTN1, USP17L10, LSS, ATP9A, TXLNG, BTNL3, PAX2, CHMP4C, KRTAP5-6,
STK32A, RPS6KA5, KRTCAP2, FJX1, PPP6R1, NPR3, PIAS1, PEX5L, RPTN, USP32, C11orf68, TMEM151A, TBC1D10A, PIN4, MESD, POLE4, VPS33B, MCEMP1, DIP2B, DNAJC30, NXPE3, CLEC16A, HELB, CACNG6, DGKQ,
ALOX15B, FTL, CALM3, IDO1, LRPAP1, CALHM4, MSRB3, STOML2, ZNF572, OR6C75, CLN3, HELQ, CYB5R4, BTBD9, GSDMD, MT1HL1, SBNO2, AGFG1, FDFT1, RNASE7, DYNLT4, CLU, PIK3C2A, KCNK17, SOX3,
APC, ZSCAN1, ARID3A, PXYLP1, SPA17, YPEL3, PGR, SORL1, ESRP2, SELENOM, RBM41, ZYG11B, MUCL1, MICOS13, DUSP7, TFAP2C, CMTR2, OR4N5, LACRT, KAT14, CERS4, ZNF511, ACVR1C, CEACAM4, KAT7,
ILDR1, MAPK12, CFAP77, VAMP3, ANKRD13A, OR6A2, ARF5, TMEM229B, CTNNB1, FRMD7, A2M, SLC12A1, SHANK1, HSPA13, C8B, CENPX, ADAM12, ALDH7A1, PREPL, C6orf89, GSTA1, BCKDHA, RBM26, CST5, ACTR3C,
MPP4, MPND, CA13, TSPAN9, ERP29, MMP16, PGLYRP2, GZF1, CRACR2A, KLHL34, ATF7IP, C2orf68, ERCC6, C17orf75, CYLC2, LARGE2, ZNF565, GOLGA8M, PTGDR2, MBD3, NPTX1, CDCA3, MANSC1, SLC12A7, THY1,
CLPSL2, AMHR2, FH, TCTA, MARVELD3, BMP3, ALDH16A1, ATF1, SLC11A2, CASP1, EGF, CSGALNACT1, CTPS2, OR52E8, LRRC37B, TLCD1, KLRC3, MS4A7, SUOX, CAMSAP1, PTPN22, GLYR1, SLF1, SIRAL1, SBK1,
ACAA1, SLC71A2, PHKA1, HSD11B1, TOR1B, RAPGEF1, PLCL1, PRKCG, HOMEZ, RAB11FIP1, LMX1A, KIF19, PCBD2, IRGC, SYNE3, FLT4, ANXA8, CIMIP2B, PHGR1, MSANTD3, HADHA, TBC1D28, BRAP, TRIM45, CYP21A2,
LSM1, FNBP1L, CCIN, ZNF331, CBFA2T2, GPR155, NFKBIB, C2CD2L, SLC31A2, SLFN14, SEMA3G, BTBD3, TMEM160, CSDC2, ATG13, FAAH, GRIK1, ZNF837, MTHFS, G6PC3, SEPTIN8, BPIFA3, CASKIN1, CNTNAP3B, PTRH2,
CAMK2N2, COMMD6, TFPT, PEMT, QPCT, SGMS1, MCCC2, LMTK2, PRKD2, TSPO, PITPNM3, ZFP37, COL19A1, ASIC1, EMX2, HK3, YIPF2, CERT1, CARD11, AKAP8L, NICN1, VPS26C, MAGEF1, FOXD4L5, MAF,
ARHGAP17, DDIT3, NPSR1, OR1K1, OR2A12, ADSS1, SLC30A9, PPP4R3A, SSTR5, NCOR1, OR56B1, DNAJC5B, WDFY4, RAB5B, TULP3, LETM2, GRN, POLE3, PI4KB, MAP4, NOMO2, PRR23C, OR4C13, ABCG4, TOB2,
CTXN1, ZNF337, SETD5, SLC16A7, ACACA, B4GALT2, TCERG1L, NTMT2, SAPCD2, GNAO1, RAB39B, ZNF185, GALP, ZNF236, SLC44A1, SLC5A8, HAT1, SFT2D1, MDP1, LDHC, MERTK, CCN6, PIGG, NRP2, FAM194C,
CNRIP1, KIF3B, VGLL1, STARD3, HOXD13, CREB3L2, BMP8A, EIF4E3, TSLIG3B, INHBE, TPST1, MAPT, KRT75, VASH2, TTC5, GTSF1L, RNF44, PCDHA7, CFAP52, PARD6B, EFEMP1, PCP2, NEK9, DENND11, ARLN,
PTH2, GPRASP1, OLFML2B, ZNF707, KDSR, SHISA5, MASP2, DAP, OR13H1, SULT6B1, DTNB, RBP1, REM1, MOSMO, CHTF18, SQLE, PSPC1, PLCH1, FSD1, OR13D1, C16orf78, CCDC171, UCHL5, IL20RB, POLR3GL,
IKBKG, HUNK, FAM81B, SIGLEC15, KCNJ16, ZP1, C6orf136, CITED2, S100A9, VPREB3, CBR1, SWSAP1, AKAP4, SOWAHA, MYO1E, GUCA2B, LGALS13, LST1, SPATA24, ZFP41, KRTAP20-2, ANO5, BECN1, UGT8, PLEKHA3,
C6orf52, SLC39A4, APLF, ANKMY1, CIAO2A, ITGB1BP2, OR7D4, PON2, ADM, ARF3, ZNF200, ARL5B, LONRF3, GCM2, ZNF18, OR1N2, CNNM3, PMS2, ZFAND2A, ZC3H4, OR4N2, BICRAL, CSRNP2, CASS4, OR13C4,
NADSYN1, ANP32E, NFATC3, N4BP3, RGCC, CLTCL1, RCN1, LRTM1, POLDIP3, PPP2R2B, KLHL14, PTDSS1, B2M, ZC2HC1A, RHEX, LENG8, FEZ2, KCNJ13, TEAD3, ADNP2, MYF6, GREM2, MSX2, STX2, DNAJC13,
C2orf78, CCDC93, KCNK16, WNT7A, FREM2, DNAI3, KLF10, GSK3B, ANO8, DHX58, LY96, ADORA2B, CEPT1, AICDA, CCDC15, GLP1R, TCF7, ACOT9, AP3D1, TRIM71, LHPP, GATA6, LSAMP, SCLT1, WDR31,
TIAM1, CHRNG, BARX2, HELZ2, UBE4B, LRRC26, NFKBIE, C4orf17, NPTX2, RAB6B, C4orf51, SPCS1, PARD3, OR4F6, LCNL1, KLHL28, CYTH4, TMSB4X
